Organism: Homo sapiens
Source: Harmonizome dataset DISEASES Text-mining Gene-Disease Association Evidence Scores
Set type: disease
Association: gene-disease associations from automated text-mining of biomedical literature
Measurement: association by text-mining

Genes (103):
APOE, CST3, ITM2B, APP, ABRA, ERCC6L, GSN, PRNP, PSEN1, HSPB2, PPP1R12A, TTR, MME, KCNMB2, CSTB, LDLR, ZCWPW1, MYOCD, AOC2, HSPB8, IDE, GABPA, COLEC12, CHI3L2, MAPT,
PTPRM, MBTPS2, AGER, SLC30A3, CASS4, APCS, CLDN5, PDSS1, SDC2, AOC3, MS4A6A, BACE1, OCLN, LARGE1, MIXL1, NOTCH3, PLAT, MMP2, CST6, MMEL1, A2M, NOTCH4, C3, ABCA1, ECE2,
EZR, CRYAB, NID2, NOTO, SRF, NOS3, C1QTNF5, ATP5PF, MRC1, MEOX2, AQP1, MMP19, C1QB, CASP5, ACTA1, PLCG2, POLB, CD44, TJP1, MMP26, DAD1, LGMN, GPC1, RETNLB, FURIN,
TOMM40, GSTO1, TXNDC9, TMSB10, ABCA7, CR1, CLU, TGFB1, AIF1, CA4, AQP4, CD40LG, SCARB1, MMP9, BDKRB1, PTK2B, ENDOG, CST4, PTPA, AKT1, KCNJ13, NME1, CD68, ABCG8, KCNJ10,
SLC18A3, CAV2, SORL1

Gene list: cerebral amyloid angiopathy
An amyloidosis where amyloid protein progressively deposits in cerebral blood vessel walls with subsequent degenerative vascular changes that usually result in spontaneous cerebral hemorrhage, ischemic lesions and progressive dementia. (Human Disease Ontology, DOID_9246)
